perineurium
Mus musculus, Alliance of Genome Resources curated wild-type expression

Identifier: EMAPA:37849
Parent terms: is a connective tissue
Aspect: anatomical structure

Genes expressed here (1):
- Slc16a1 (solute carrier family 16 (monocarboxylic acid transporters), member 1): (TS28, immunohistochemistry) PMID:25762662
